# G2/M transition of mitotic cell cycle

Organism: Caenorhabditis elegans
Source: Gene Ontology annotations
Aspect: biological process
Evidence codes: IBA biological aspect of ancestor

The mitotic cell cycle transition by which a cell in G2 commits to M phase. The process begins when the kinase activity of M cyclin/CDK complex reaches a threshold high enough for the cell cycle to proceed. This is accomplished by activating a positive feedback loop that results in the accumulation of unphosphorylated and active M cyclin/CDK complex.

Genes annotated directly: involved in, IBA (8):
- cdc-25.1 (M-phase inducer phosphatase cdc-25.1)
- cdk-2 (Cyclin-dependent kinase 2;cyclin-dependent kinase)
- sad-1 (Serine/threonine kinase SAD-1)
- cdc-25.2 (M-phase inducer phosphatase;M-phase inducer phosphatase cdc-25.2)
- cdc-25.3 (M-phase inducer phosphatase cdc-25.3)
- cdk-1 (Cyclin-dependent kinase 1)
- cdk-4 (Cyclin-dependent kinase 4 homolog)
- cdc-25.4 (M-phase inducer phosphatase)

Identifier: GO:0000086
Synonyms: mitotic G2/M transition
Parent terms: is a mitotic cell cycle phase transition; is a cell cycle G2/M phase transition
